Gene list: Thalamus (part 2 of 2)
Species: Homo sapiens
Database: Enrichr library Jensen TISSUES
Set type: genes or proteins expressed in a tissue or cell type
Resource: http://tissues.jensenlab.org/

Genes, continued:
PIGT, EI24, FOXJ3, RPL10, ACAA2, DECR1, ACSBG1, TYRO3, GTF2F1, ITFG1, ARHGEF10L, ITIH2, MRPS25, STMN1, PPP1R3B, SFPQ, RERE, API5, MTDH, TEPSIN, ZNF706, AGT, FURIN, MRPS33, TMEM184B,
MLXIPL, SV2B, CFAP36, PABPC4, NUP210L, CCNL1, PKIA, CTNNA1, CLCN3, FKBP15, PLCD1, ITGB4, UROS, PIN4, APOO, FXYD3, BEST1, GAD1, ARL13A, PSMD1, SQLE, GDPD2, SLC28A1, NAPA, ATP5PF,
PPIL3, ERI1, PCSK2, ATP2C1, BTBD3, MXRA7, DNAJA3, PLP1, MEGF9, VAPB, CD6, SLAMF7, METTL9, LZTR1, PLOD1, ZBTB22, MED13, EFNA1, CYP2A13, LARP4, NARF, UQCRFS1, ABCA2, MT-ND6, HMOX2,
EDIL3, LAMP2, EIF2AK1, RIMBP2, ATP1A2, TMEM163, NDUFV1, MPHOSPH10, CFAP43, SDR39U1, PRR14, KCTD7, CNPY2, TMEM109, TPD52, RARS2, YBX1, FN1, FASTK, ZDHHC8, TIMM8B, PTPN13, IPO7, NOL11, SYF2,
PSMC6, GYPC, CFB, ARFGEF3, MMADHC, ARPIN, TMEM53, DDX49, PCDHGC4, RCAN2, RPL36A, IFFO1, SCGB1C1, SRGN, CUBN, CA14, ITPK1, PRR12, FAM174A, MYL12A, ABCC5, IMPA1, INA, ARK2C, RPS11,
GNB1, NDUFS5, NDRG3, CDC42BPA, CDC20, STK26, ADO, TRAM1, SETD3, SNAPIN, AHSA2P, FAM229B, SCG2, MBD1, MKNK2, NOM1, LMO3, RPL41, PPP3CB, POLR3K, ATF4, DDX19B, POLR2F, SELENOT, RAP1GAP,
ATP5MF, TMEM263, TERF1, KDM3A, ADNP, HNRNPC, NLRX1, BRD8, FXYD1, HNRNPUL2, PPP1R7, DEAF1, EML6, PID1, NFASC, C5orf15, TSC1, LOC101060037, UQCRB, MACF1, CSN2, CAPNS1, ETV7, RPL37A, DDX42,
NCLN, CUX1, UBE2E1, RNF13, XPNPEP3, IGBP1, AGAP3, PLCD3, AP3S1, DPH1, CSNK1D, OFD1, S100A10, LGALS1, PPP1R1A, KIF1C, RAN, SORBS3, NFE2L1, ATP1B3, JOSD1, ELAC2, JSRP1, ZFAND6, OTUD4,
ADGRG1, PLEC, LMNA, ARRDC1, DNAJC2, CHMP7, DAPK1, PPP1R14A, YWHAQ, PI4KB, CHST9, DNER, CTNNBIP1, LRRC58, GAD2, NPB, ANXA7, SNAPC5, SNRPF, ANKAR, ZNF511, HSPA5, NDRG1, SLC11A2, SPTLC1,
NBEA, RALB, FKBP8, PITHD1, TIMP2, R3HDM1, CELSR2, SKA2, DYSF, ACADS, RETREG3, CYFIP1, BRINP1, NKAIN4, PCDHAC2, SPRY2, CDK16, MAPRE3, KRT8P11, ATXN1, TUBB4A, MARCHF6, SNCG, TYK2, TSC2,
ROBO1, PRDX4, FPGS, HMG20A, PLP2, HEXIM1, SALL2, LIPM, ZNF574, TRAPPC8, ANKRD35, COL16A1, WARS1, PSD4, RB1CC1, BHLHE41, ZNF521, NAPRT, TRIM28, TFDP2, CSRP2, CST3, DNASE1, LAPTM4B, PCMT1,
PSMD6, PAFAH1B1, COL9A3, GSN, LARP6, USP5, NCAPG2, TFAP4, FNBP1, ASPH, CADM1, RAPGEF2, FEM1C, TMEM92, ATP13A2, ST3GAL5, DGUOK, SMARCE1, RMDN3, NOL6, RAD52, DCAF6, APH1A, ZFAND3, MTX2,
ADAM22, DDX5, RPS3, MMD, REC114, SRFBP1, ACY1, KLHDC3, ATP6V0E2, TAF15, MT3, LAMA1, RHOQ, MAEA, BCKDHA, ADCY3, MYDGF, GALNT17, MRPS26, SMARCD1, ARCN1, C15orf61, PRICKLE4, PNISR, CNDP1,
DKC1, TAPBP, ERV3-1, PSMD13, RSRP1, RPL8, NMB, STATH, GLRX, KYAT3, IPCEF1, DOK1, GLO1, UBTF, SAMD11, CYSLTR2, PCDH11X, HOXC13, AP2A1, PALM2AKAP2, GOLGA3, MRPL48, ARHGEF17, HDAC6, ZNF462,
DENND5A, NPRL2, PTP4A1, DDX53, AKIP1, NSA2, CROT, SEC16A, NDUFS2, SEC61G, A1CF, AMT, ATP6V1B2, HNRNPA0, TNPO2, PSIP1, POLB, RSRC2, DHX32, ZDHHC5, RFX5, PPP6C, TAF11, REXO2, CSNK1G2,
AKIRIN2, SAT1, CARS1, PRPSAP2, CARMIL3, SNN, SMR3A, CAPN12, ETS2, EFCAB13, PLCB4, CDC42EP1, NUP43, MAPK8IP2, PRRT3, LRRK2, POGK, POMGNT1, UXT, TARS2, PPCS, CREG1, SH3YL1, PIK3C2A, ATP10B,
NRIP2, BIVM, NCOA1, C1QBP, RAP1GDS1, HAGHL, ZIM3, POFUT2, GRINA, SYT13, COX17, MKRN1, CFAP20, OAZ2, TSR3, VTI1A, SPON2, HDAC8, SNRK, RHEB, UNC119, XPO6, MYG1, CPT1A, ARHGAP33,
DYNC1H1, FAT4, ST13, PRDX6, HSPA1B, ZNF423, NIPAL3, MOB3B, DAPK3, LAPTM4A, FOXH1, CKMT1B, EVA1A, S100A4, BRD2, CHLSN, NUBP2, RER1, PPP3CA, SUCLA2, SCAND3, RABL3, DPYSL3, H2AC21, STK39,
ATG3, ZNF692, CYSTM1, PIP5K1C, AHCY, UBL7, POGZ, ADORA1, HEATR5A, SLC8B1, DHX30, KDM2A, CHMP4A, CACNA2D2, SARNP, PTPRK, C1orf87, BMAL1, GABBR2, SHMT2, MGST1, PCBP2, BSG, CEACAM19, ZNF91,
RBMS1, RUSC2, ABHD17A, SEMA4D, AGL, PDXK, HOPX, IL6ST, SRSF4, ATP2B2, FMOD, PPP6R3, DOCK9, LRRC39, PELI1, TRIR, NDE1, MRPS23, IGSF9, AKIRIN1, PPT1, PIH1D1, TNS3, ZFP36L2, EDRF1,
ZYX, IWS1, IL18BP, FGF1, NDEL1, GSTZ1, SERP1, TBCA, RAB4A, FAM219A, NOAZFP, CAP1, TICAM2, ATP6V0E1, KM-PA-2, AMY2A, EDF1, ABCD3, SLC6A8, UBXN11, METTL5, MAP7, ARHGAP1, RNF10, RIN2,
TM9SF2, KIAA1191, ATP5MK, GDE1, PLOD3, PITRM1, CSPP1, TEX2, GFER, WDR82, STAB2, IPO9, PUF60, TRIOBP, RNPEPL1, PUS7, ARGLU1, HSPB8, PIWIL4, APRT, CSMD3, ABCA8, SLC3A2, SS18, ARF5,
CRYGD, ZNF284, TBC1D9B, PEG3, PIANP, NUMBL, UBA52, PSEN1, CLEC18C, DDX59, PCDH10, PSMD7, VOPP1, PER3, EBAG9, KBTBD11, RIMS2, SORBS1, ALDH9A1, AMMECR1, G3BP1, POLR2L, PFN1, EHBP1, SLC25A3,
NRGN, TBC1D22B, GRHPR, BCAN, ZNF721, POC1B, LGALS3, GABRR2, CYP4F12, ANAPC13, SYT4, ZNF384, OLFM1, MFRP, CD200, ASL, AKAP8, ADGRD2, NT5C, KHDRBS1, PTPN18, SNRPB, CSNK2A1, ABAT, TBC1D8B,
SAE1, ST8SIA6, MLH1, RHOA, MRPS7, ACSL5, EVI2A, CAMKV, LVRN, MOCS2, FOXO4, FXYD6, PPP1R17, SDK1, EEF2, CD2BP2, COXFA4, TMEM150A, ARHGEF18, TXNDC11, DAAM2, MGP, AFG2A, RIPOR1, TAOK1,
PDGFC, NAT10, RSPH10B2, RAB11A, HDAC2, GALNTL5, ACVR1B, LRRC59, CCDC92, PGBD2, EIF4H, MSMO1, FUZ, DDX39B, PLK3, ZNF787, PCNA, PLPPR2, MUC19, OPCML, PCDH9, SUN1, C1orf115, ARL5A, CAMKK2,
PLIN3, SPEN, PLTP, HEY1, MIEN1, SEC14L5, CERCAM, ATPAF1, ACAP1, RBL2, HPN, SLC30A9, POMP, ZNF652, GBA2, NKAP, TAP1, IFT46, PITPNA, DMRTB1, HSPA2, MACROH2A1, MISO1, EIF1B, BIRC2,
TBC1D9, CAPZA2, COPS3, COL28A1, SF3B3, DNMBP, ACTR3, MYH9, ZC3H4, AGPAT3, RPN2, EIF5B, UBE2C, GUCY1B1, UBE2B, TXNDC15, KARS1, MIPOL1, G6PD, KIFBP, ZMAT2, ANK3, SEC62, MYRF, SUPV3L1,
KIAA1586, RABGGTB, DOCK4, SLC25A22, LARP7, CELF2, TCF4, DNM3, AMN, WSB2, SH2B3, TTYH1, SYNGR1, RCC1L, FSCN1, ADAR, RAB23, CCNG1, SRP19, PJVK, HMX1, FNBP1L, MED15, ZNF385A, NRN1,
ASS1, PFDN2, PPT2, POLG, CBX3, SHKBP1, BPHL, SNRPA1, TNPO1, OGA, EIF3K, WDR26, CELF1, CFAP298, DAB1, LHX8, TPM1, SATB1, TIMMDC1, KPNB1, U2AF1, STAU1, NEDD1, ETFRF1, PRDM11,
TAF9, HSPD1, QSOX1, RXRB, SH3GL2, SIRT3, KCNS1, MBP, PGLS, CDK5, TMEM14A, PAN3, MSN, PPIG, SNX27, SON, SERPINF1, RPL38, SLC30A8, CCS, MCAM, RNF5, HLA-DPB1, PPP1R11, GTF3C2,
GABARAPL3, HDDC2, PRDX2, MPV17L2, CYGB, ENDOD1, UXS1, BCL6, DCXR, ZNF563, KANSL1L, SLC24A3, DUOX2, ZNF354C, CCDC47, ZBTB4, SELENOW, MRPL20, YBX3, KIFC3, SSBP2, PTPRD, UQCRC1, LRP11, GJA1,
NAA10, FOXO1, AKT3, DLAT, MCUR1, PFKP, DECR2, COL9A2, URM1, NAT9, SDF4, ZRANB2, MMP24, ZFP57, KCTD12, SUPT16H, CEP19, RPS8, LRRC37A2, LMO2, TCEAL7, SND1, ATP5MJ, TMEM54, DACH1,
METTL26, SERPINB12, BLTP1, LRRC8A, PSMD9, MAPK12, XPOT, DHCR24, KPNA3, GADD45B, SLC9A7, ZNF823, IRF2BP1, MFF, NUDT4, FDX1, IFNGR2, DNAJC24, ILRUN, DAW1, MSH5, CDK5RAP3, RPS26, ABHD6, MAP6D1,
ASTE1, IER3IP1, WIPI2, GOT2, LRRC37A3, ZNF365, TMEM196, FTSJ1, PMP2, CIAO2A, TRIM8, CD164, CARM1, KBTBD2, VPS37C, NOP10, SLC18A2, OMG, ERP44, CACNA1A, NOMO1, MGST3, PRKACA, SBNO1, ZNF83,
CUX2, QARS, EFHD2, CAPN2, ATP6V1G1, DRC4, CHD1L, IGSF8, CRELD2, RDX, ALDH4A1, NUPR1, ANO8, RPL26L1, AUH, CRK, ATOH8, SUB1, RPL35, PGAM1, VPS28, PLAUR, ITGB1, UBE2Z, GAP43,
UPK3B, UTP6, RPL15, FAM53B, LRRCC1, COTL1, SLC25A6, CCDC71, TANC1, TXNDC17, POLE3, ZNF526, MIS18BP1, CALB2, RAF1, CRIP1, MAPKAPK2, TIGD7, ZNF680, CPNE9, RPS24, PSMD14, COPZ1, GSTO1, CYC1,
LAMTOR1, BLCAP, TPT1, VBP1, ZSCAN22, KCNN4, CANT1, SANBR, PUM1, VPS4A, PYM1, CLK1, ARPP19, MYT1, ATP6V1D, CD99, SLCO4C1, CD9, C14orf132, DPP10, PCNP, SLC25A18, CLDND1, HACD2, SLC35E2B,
UQCRC2, PATJ, NDUFV2, C1orf56, ADCY5, ZNF816, FBXO34, CORO7-PAM16, ZCCHC24, LANCL1, LRRC49, CCDC136, NT5C3B, BTBD8, CCNH, TTLL7, ADIRF, AC115618, KDM4B, RRAGA, TNFRSF10B, GKAP1, SEPTIN4, CD72, PGRMC1,
INO80B, ZFAND5, APP, FSTL1, DRG2, SNCB, DBP, HTRA1, MORF4L1, BTF3L4, GAR1, GTF2F2, KIAA0513, SEL1L, PNMA1, RGL1, CCDC148, UBE2V1, TFE3, BANF1, HLCS, SCP2, CDC40, DMKN, PLEKHM2,
ATP11B, ATP5PO, NDUFA13, SAMD14, CBX1, PJA2, DICER1, YME1L1, INTS10, SNRNP70, RASL12, ARHGAP4, SPIN1, UBE2E2, TMA7, AEBP1, UQCRH, DUSP3, RPLP2, CNST, MOBP, IP6K1, MAPKBP1, VPS26A, RACK1,
LAMB4, POLR1D, PLS3, SACS, YPEL5, SMOX, UBE4B, RPS19BP1, BAALC, KRTAP3-2, DUSP22, DIRAS2, RIPOR3, NREP, H4C9, EMC2, YIPF1, ARVCF, AP1S3, CDO1, ABCB9, AMY1A, VCP, CHRNA3, FDFT1,
PLPPR1, SPRYD3, SLC30A1, EPRS1, SOX9, CTNNA2, RIOX2, ARK2N, DHRS1, ZNF212, PSMB4, PCCB, FAM3A, FAM3D, PPIB, NSMCE3, DPP8, ITM2A, SRP14, OGT, BBS2, DCBLD1, GADD45A, WNK4, SLC48A1,
KMT5C, ANKRD46, PHLDB1, BUD31, SRRM2, WASF3, DYNLRB1, DNAAF5, SNX17, ATP5PB, GEMIN5, RASEF, GPX4, NANS, MTRFR, RGS6, MTHFD1, COCH, OR5T3, MYL10, VIRMA, ARMCX3, BTBD1, MND1, ANKRD2,
LMBRD1, FNDC4, CYTH2, SH3BP5, RPS27L, F8A1, MUTYH, ZFC3H1, ZDHHC6, NRIP3, LHPP, PTPRM, UBE2Q1, NDUFB6, COPA, TENT4A, PVALB, FBXO41, PAF1, DDX21, MAPK1IP1L, RPS17, ISCU, MCF2, FGF13,
CHN2, NPTXR, CTBP2, CERKL, RPS3A, FAM184A, SLC39A4, AP2S1, TMX3, REM1, CCNI, ADIPOR1, PRKCH, INPP5E, PPM1K, ARL8B, MAP1A, HNRNPF, UNC45A, SCAMP2, SKP1, TCEA2, CAMLG, YEATS2, LMTK3,
NDUFA7, CHD6, MUC3A, NUDT3, NDUFB2, EXOSC3, DIXDC1, RPL37, COPRS, TMEM134, HLA-E, LIPJ, GRIK1, BAZ2A, WDR47, PSMG1, BCL2L1, RPS29, MAGEH1, MKRN2, DCTPP1, EIF2B2, RPL27A, PAGE3, CTIF,
SMR3B, HIPK2, MADD, PTCHD3, SS18L2, CCT3, RNF103, DCAF4L1, UPF3A, ENHO, CHID1, IQCC, PTRHD1, REEP2, SPDYA, FYB1, OTUD6B, REPIN1, SRP68, SUGP2, ATP5F1B, TMEM18, SLC9A6, JADE1, NOL12,
DIRC1, ARRDC1-AS1, CXCL14, FAM156A, KDM7A, SPAG8, SLC39A13, MYH14, SCG5, NCBP2, NOL3, FBXL3, RSAD1, PIK3CB, SMIM29, DCTN1, DAZAP2, KAT2B, GNL1, TM6SF2, PRR13, TMIE, PTPN3, RPS28, TSEN34,
DUSP14, SBF2, HNRNPDL, TFF1, PPHLN1, ZNF605, DAP3, COPS8, TMPRSS15, GRAMD2A, SLC25A5, CEP85L, SPG11, FADS2, TLCD3B, USE1, PPM1B, CSNK1A1, ANKRD34C, GALNT2, TEAD3, POLR2B, GADD45GIP1, RAB5C, FUT7,
DYNC1LI2, NPC2, FIBP, SECISBP2L, ANAPC15, SUCO, MMS19, ST14, HTATSF1, UBN1, RDH11, TRPV6, RNF114, ESYT1, KRTAP4-2, SLC29A3, NXF1, ARID1A, AATF, AMZ2, TRAF4, NAALADL2, SF3B2, CDC123, IFNGR1,
MAT2B, EEF1B2, ASAP3, IFT80, COX8A, PSMA6, HNRNPH3, AFF4, RPS15A, TRAPPC2L, AMD1, MISP, WWC1, DSTN, ATP6V0D1, SUPT5H, ESD, ATP2A1, TECR, RPS9, SC5D, XAGE2, RPL18, ATP6V1A, MEF2D,
STOML1, SSRP1, CLTA, MRPS34, FAM131B, HSPA12B, PLEKHG6, C1orf52, SRSF11, MRM2, LMBR1L, PALM, VAMP3, CLTC, IVNS1ABP, AHCTF1, PNMA2, YTHDC1, GLRX5, BZW2, MLEC, TMED9, EXOC7, QDPR, CDK18,
KCNH6, ATP5MC2, POFUT3, CUL5, LYSMD4, TNPO3, ARNT2, ENSA, IFITM1, FAM89B, NCKIPSD, VAMP4, THBS2, CYP4F2, PPP2CA, DDX56, PRDX3, MRPL2, METTL14, NIN, KRT8, RBFOX2, UFC1, TSPAN3, PLD3,
CDC16, CST1, DAZAP1, CRACDL, CLDN5, DPP6, UNC80, GSTT1, MLF2, SLC4A4, EPS15, ENO2, RPS18, ETV3, CENPK, PSMA4, NDUFA6, YIPF2, RGS3, CALCOCO1, ACACA, ITPA, MFN2, MATR3, ETFA,
TAX1BP1, EXOC1, COX4I1, TMEM130, FLII, PSMC2, LAT2, MYL6, TUBB, NXN, PLA2G2C, FAF2, PNPO, AIP, FLYWCH2, OCSTAMP, TLK1, NAP1L1, SERPINB6, GPR158, SACK1B, LIPA, PACSIN1, DGKD, ALG5,
PRDM15, GATD3, TTC3, SUMO3, NIPA2, HEMGN, SEC13, STK40, PGBD5, VDAC2, TMEM14B, AIMP1, KIAA0232, EIF3B, NCOR2, ACTN1, IFI27, COPS4, AK1, DPY30, CLIP2, RBBP7, ZC3H15, ZNF768, HDGFL1,
PDCD10, TTC1, NDUFB5, CALU, TNFRSF12A, CSK, RPS16, SLBP, CIDEB, ALAS1, ASIC4, MICU2, SNF8, SET, TNRC6A, PPA2, LIMS4, POU6F1, PTPRN2, RAB6B, GSTA4, HCLS1, FAM120A, MRC2, SCRN1,
FOXJ1, TRIM13, CSDE1, DVL1, ZDHHC19, SLC2A3, STX10, GOLGA5, AK5, SMN1, CHTOP, BCL7C, CDRT15, U2AF2, MAPRE2, TMEM25, MICU1, LBX2, TSPYL2, MAPK9, STAT1, ULK4, H2AZ1, SPNS1, RPL28,
BRD9, ADAM32, ILF3, DDB1, RIBC1, PACS2, GET3, PGAM4, VPS52, NDUFS4, NAA16, NBR1, IFT57, SF3A3, MYO9B, COMMD9, AVPI1, FMN1, CNGB3, ASB8, INPP1, NFAM1, TWF2, AMPH, IRS2,
P2RY6, MAGI3, TASOR, DYNC1LI1, ZNF300, IGFBP5, LRRTM2, ABRACL, SNPH, RTN4, MARS1, LIMS2, CLU, KATNIP, ZSCAN29, NEDD8, APC2, CERS6, AP3M2, EZH1, SPATA20, MRPL45, GAB4, PACSIN2, EIF3CL,
SLC15A4, SMIM7, C12orf57, ELAVL4, DNAJC8, XPO1, NFE2L2, ATP5MG, SERTAD1, GLG1, NOTCH2NLA, TBL1XR1, RNF7, NOTCH4, KLF16, TMEM176A, TTI1, RPS14, ADAMTS18, CYRIB, TP53I11, SART1, SYVN1, FLNA, BEX1,
BAP1, RPF2, FBL, MYD88, ARSK, COL6A1, AQP1, 61E3, PIK3R1, CCNY, CYP51A1, ZBED10P, PRPF8, BTN3A1, BAHD1, CHMP5, ARL6IP4, TOMM70, RASSF2, PTP4A2, DNM1L, NRCAM, SRRD, NDUFA8, ARL2BP,
PGM1, SYP, KAT2A, NEBL, XPC, RAB40B, GIT1, ATG4D, NET1, WDR17, NEIL1, ACOT7, HEXB, PRPSAP1, TMEM47, DDX3X, EIF5, PACS1, MMP19, CGAS, EPM2AIP1, COL4A2, EML4, SYT14, UFSP2,
SLC4A1, MLX, SHTN1, ZNF410, SRL, GPR137B, KLC1, PPP2CB, FADS1, ZNF302, CACNA1G, ZNHIT3, BAG1, H2AX, GRTP1, ERCC3, KCNC1, PURA, SLC17A8, EXTL2, CEBPB, CREB3L2, SLC12A5, NQO2, DMGDH,
YTHDF2, SNRPD2, SSR1, SHLD2, GPM6B, PRUNE2, PIN1, DDX47, CHGA, A2M, CYB5A, COQ8B, CSGALNACT2, ISL2, GYG1, SERHL2, TUBB6, IQCJ, TTC14, MYBPC1, NPEPL1, GRPEL2, H2AC25, CYP27A1, BCOR,
RPL35A, FNBP4, RSL24D1, LSM1, AGPAT5, RAB10, MSL1, LRSAM1, MANF, PDIA5, SH3BGRL, ZCCHC9, DUS2, INPP5A, RAB35, DGCR2, ABLIM1, NT5C1B, HBS1L, RALY, SUGCT, CCNDBP1, FYN, TMEM131, SGSM3,
PCSK6, CDK11A, GMPS, TXN2, BCAS1, SYNJ1, AHNAK2, PSMF1, PIP4K2C, RO60, ESYT2, GDPD5, SAMD10, ARFGAP1, ALDH1A2, EMC7, OS9, TCEAL9, TNKS2, HIF1A, UBXN4, RCSD1, LRP10, NGLY1, NCAPD3,
GABBR1, HPRT1, ADSL, RAPGEF3, POU6F2, TLK2, IPO5, NACC2, IRGQ, CPT1B, C12orf76, SLC66A2, SLC10A7, SYBU, ME3, HPCAL1, RAD23B, RAB14, PIP, SUCLG1, EEF1A2, HAPLN2, SDCBP, RETREG1, SMPD4,
EPHA4, USP34, IRX3, CPAP, OCIAD1, AUP1, DNTTIP1, TIMP3, TGM7, CHP1, TOP1, CNDP2, OAT, RBM10, FBH1, PDE6D, TFEB, GLOD4, TAGLN3, FRYL, MKNK1, RTN1, MOB4, CENPL, PTGR1,
SYNE2, MEA1, MTSS1, STRA13, DYNC1I2, TIMM17A, TECRL, TERF2, TIRAP, RABEPK, CHMP4B, XRCC1, COX14, RNF41, ECSIT, CDKN2C, KTN1, ID2, PLLP, PSMA3, TMTC3, DDX46, TSPAN13, LYL1, FAM168A,
RRS1, PNKP, IFNAR2, RAB7A, GFOD1, TMUB1, ACSL1, EIF3D, NIFK, BNC2, EPB41L3, ATG4C, LRP4, DMTN, DRAP1, COX5B, CCDC186, RFTN2, WDR77, MRPS27, CASD1, SYNGR3, LARS1, ALDH6A1, CAP2,
LAPTM5, DHRS3, TJP1, ZNF669, IGSF5, COL5A3, ATG13, FMNL2, SHISA3, GTF2H5, RAP2A, SLC39A11, CD74, SEMA6A, ADM, RHOC, PARK7, SMARCA5, TMBIM6, SLC1A5, UGGT2, TSPYL5, IQSEC2, NAA50, RIOK3,
GSTM3, ZNF181, MYO18B, SHARPIN, RTN3, APOL2, DNAJB12, NFATC4, RASGRP4, AARS2, FA2H, SSR2, DFFA, HP1BP3, NLGN1, LIPE, HSD17B11, MEAF6, GANAB, ARMC6, ARL4D, RABGAP1, PDAP1, SHANK2, RNF187,
RAB4BP, NRSN2, AGXT2, CALY, TM2D3, CENPH, MAGED1, MICAL2, PSENEN, JMJD1C, TIMM22, RAB3GAP2, SERPINE2, KCNAB2, CTSA, TMEM63A, TTYH2, FAIM2, AZIN1, CKS2, FHL1, GTF3C4, CD151, WBP2, SNX32,
FABP5, SLC17A6, TRIM44, STMN4, FBXW4, HECTD4, AP1B1, INSM2, SFXN5, SEPTIN5, PRKACB, ANKRD16, CCER1, THAP4, ARHGEF4, LRPAP1, SPOCK3, COMMD4, CMTR1, RPL14, TBC1D16, PIGK, ARL3, TCEA1, APOD,
CHST15, TCEAL1, SUMO1, SRI, PDHX, CLTB, SAR1B, VPS72, CHKA, HSD17B12, SDHB, SRP9, NDUFB1, TRAPPC2, DCTN3, SPINT2, RCN1, RNF144A, HEBP1, USP47, FKBP3, MAP3K11, BOC, COMMD7, DRG1,
TAFA4, SLC26A9, CD63, KIAA0930, SDHD, INSR, PRDM4, DDX39A, MYL6B, SMARCA4, SRM, LYSMD2, TNFRSF13B, HMGN3, PTK2B, CETN2, EIF3L, PRAM1, QRICH1, COPS9, ZBED5, FAM234B, CLSTN1, BCL2L13, SLC25A36,
SPOCK2, RAC1, SEC11A, BNIP3, NCOA7, CTDSP1, SRSF9, FXR1, GALC, CLTCL1, SQSTM1, GET1, PYCR1, PFN2, CD46, CIZ1, EMC3, SENP3, ANP32B, MBOAT7, ITPRID2, PDLIM4, TADA3, ALKBH4, MRPS15,
COX7A2, HRNR, ECH1, ZNF76, EEF1E1, NUCB1, TPGS2, TSNAX, C2CD2L, SERGEF, H2BC21, WDR55, LTAP1, CTNNBL1, ATAT1, PBXIP1, BUB3, SNRPD3, XRCC5, NPAS3, EIF3A, MPC2, DUSP26, SLC7A5, VAMP2,
PPP2R5D, RPL27, AKAP12, DENND10, PEPD, TMEM115, SFSWAP, PLAAT4, LGI1, ATP5PD, ZFPL1, NDRG4, DDR1, PRCC, DARS1, TFRC, EP400, HNRNPR, RBM23, MAPK6, ATRNL1, EFR3A, ITGAV, RPL36AL, ENC1,
PHF24, BBC3, SLC7A1, NUTF2, ITGA9, ARHGDIG, LZIC, SYNPO, PSME1, MIMS2, POLL, UBE3D, ARPC3, TMSB4Y, PRRX2, PLPP7, SIRPA, DNAJC4, PCBP4, INO80D, SCAMP3, SCN10A, BTBD10, DDX18, FBXL5,
EGR4, UBA3, APBB1, TLN1, PHLDB2, SEMA4A, CDHR3, CD109, AQP6, TIMM13, LACTB, MRPL23, PRICKLE1, TMEM9B, BTG2, RPS4Y1, PADI2, YEATS4, CAGE1, SH3BGRL2, PSMG2, KLHL38, MTARC1, SORL1, MXRA8,
MRPL14, KIT, ERBIN, ATP5F1E, NUTM2F, SRSF3, S100A5, SCN1B, ANKS1A, PKHD1L1, PPP1R13B, ABCA3, SLC26A7, ATP2A2, SGK1, AADAT, SMYD2, HSPB1, FARSA, NELFB, RAD21, PIGP, SLIRP, CCDC90B, STX18,
EHD4, PFKFB4, DUSP1, TALDO1, PRH2, EIF3I, SCFD1, PTGES3, SEPHS2, PRUNE1, NDUFA1, SEPTIN9, GORASP2, FAM171A1, UBXN6, ISCA1, ATP5MC3, SPG21, ENTREP3, SRPRA, MAP1LC3B2, VTI1B, WASF2, HDLBP, EIF6,
RAD54L, GNAQ, NME7, HLA-DRA, TMEM160, TXNL1, RNF115, RANBP3, RIGI, PAPOLA, DCN, NUCB2, MPHOSPH6, BRD4, GNG5, CSRP1, SETDB1, ESCO2, HOXB3, RPL22, CCDC73, CWC22, KLHL9, SRSF1, PI4KA,
PTPN6, PARP2, NACC1, ARHGDIB, CRAT, XRCC6, FRMD5, ATP8B4, AAMP, LUZP1, NAT16, CEBPD, CRMP1, TBK1, IRF2BPL, ATOSB, TRA2B, ANXA11, RBM22, PTPN11, ARMC5, CIAPIN1, JCAD, COX5A, GJB1,
EIF1AX, CALM2, IL17RE, PPP2R2C, RNFT2, SLC1A4, LHFPL6, CNIH4, HSF4, TIMM9, KGD4, POLR2J, IDS, MORF4L2, ALCAM, TPRN, APMAP, RIMS1, WASHC3, KPNA2, DMRT2, CA11, APPBP2, IPO13, SEC16B,
YWHAH, PPP1R3C, SIDT2, GPAT4, PIPOX, AARS1, COX19, MTOR, SPCS2, AKAP8L, TRIM2, RAB31, EIF4A1, TTN, FOXN3, SLC15A3, YARS1, ZNF230, R3HDM4, RAB6C, PFDN5, PRDX5, RELN, VPS51, SEMA4B,
TGOLN2, LDB2, DDRGK1, MTCH1, FAM3C, FAIM, LCLAT1, ACYP2, KRT81, SPTBN1, ARMCX6, RAB6A, ENTPD4, SNRNP200, METTL3, CSTPP1, KIF1B, YWHAE, KPNA6, MVP, KCNG4, EFTUD2, LENG1, MYCBP2, AP2B1,
NOTCH3, DTX4, OXA1L, EPHB4, SH2B2, NCKAP1, LONP2, PDE8B, NDST1, NDUFA9, H2BW2, IFI35, SF3B6, PAK4, IDH3A, FLOT2, ADARB1, CARTPT, CAT, MIR9-1HG, CPTP, ECHS1, COL24A1, FIG4, SYNJ2,
HMGCL, GRIPAP1, CRYZL1, NES, STOX1, CAB39, AFF1, TMED2, AAMDC, TMEM128, TSGA10, CRY2, PTDSS1, COPB2, PRKAR1A, TMEM43, RETREG2, MON1A, SUGT1, RBPJ, OSBPL8, GAS7, SPOCK1, SCD, CHPT1,
DNTTIP2, ZNF146, TLE5, NHERF1, NOL7, CCDC110, SLC20A1, ANAPC7, ARSG, RIMS3, PREPL, CASC3, ADD2, MRPL47, RAB11FIP5, WASHC2A, CASP9, NUF2, PTRH2, SNX2, SOD2, LRRIQ3, CA2, PHGDH, APC,
ATMIN, GCA, SNRNP25, IMP3, MAP2K2, LCN8, BLOC1S6, UQCR10, SEC31A, DNAJC6, PSMA2, ANKRD31, HGS, TMED10, USP43, NPLOC4, CIMIP2C, KIF27, PTK2, RBP7, HNRNPA2B1, AEBP2, RPS6KA2, TMEM214, PDXDC1,
PBX1, LTBR, CELF3, NDUFS3, HMGN1, S100A1, TSC22D3, GGNBP2, ZNF687, PLPP3, SLC22A17, SLC44A3, HSP90B1, CD320, SOX10, TECPR1, USP11, LSM12, RBM14, LSP1, PXDC1, HLA-DMB, EIF3F, SETD2, CTNND2,
FYRD1, ARPC1A, SLC25A44, GRK6, DHRS7, ANKRD10, ZNF331, KCNF1, EPHX1, NDUFC1, C1QL1, IMMT, ALDH2, CHI3L1, GDI2, HMGB2, SAA1, HSPA1A, TOMM34, FAM133A, FAM107A, DALRD3, HADH, SH2B1, ALAD,
SDC4, COPS7A, SERP2, SPAG16, PRNP, RALGDS
